# Joubert syndrome 30

Organism: Homo sapiens
Source: Rat Genome Database disease ontology annotations
Evidence codes: IAGP association of genotype and phenotype

A Joubert syndrome that has material basis in homozygous or compound heterozygous mutation in the ARMC9 gene on chromosome 2q37.

Genes annotated directly (1):
- ARMC9 (armadillo repeat containing 9): IAGP from ClinVar; IAGP from OMIM; IAGP from ClinVar PMID:16199547; 3 more

Identifier: DOID:0080275
Synonyms: ARMC9-RELATED CONDITION; ARMC9-RELATED DISORDERS; ARMC9-related Joubert syndrome; JBTS30
Parent terms: is a Joubert syndrome
